Organism: Mus musculus
Source: TFLink, small-scale evidence

Targets (1):
- Nkx2-2 (NK2 homeobox 2): inferred by curator [TRRUST]; PMID 20711444, 29087512

Transcription factor: Pias1 (protein inhibitor of activated STAT 1)
